Organism: Homo sapiens
Source: DoRothEA
Confidence scale: A (highest, curated) to E (lowest, predicted from motifs or co-expression)

Confidence C, positive mode of regulation (76):
- ACTB (actin beta)
- AMN1 (antagonist of mitotic exit network 1 homolog)
- AP2A1 (adaptor related protein complex 2 subunit alpha 1)
- ATRIP (ATR interacting protein)
- BAZ1B (bromodomain adjacent to zinc finger domain 1B)
- BFSP1 (beaded filament structural protein 1)
- BRSK2 (BR serine/threonine kinase 2)
- CCNB1 (cyclin B1)
- CCNB2 (cyclin B2)
- CD74 (CD74 molecule)
- CDK1 (cyclin dependent kinase 1)
- CKS2 (CDC28 protein kinase regulatory subunit 2)
- COQ10B (coenzyme Q10B)
- COQ8A (coenzyme Q8A)
- CREBRF (CREB3 regulatory factor)
- CRYZL1 (crystallin zeta like 1)
- DLG3 (discs large MAGUK scaffold protein 3)
- DNAJB1 (DnaJ heat shock protein family (Hsp40) member B1)
- DPF1 (double PHD fingers 1)
- EIF2AK3 (eukaryotic translation initiation factor 2 alpha kinase 3)
- ELMO1 (engulfment and cell motility 1)
- EPB41 (erythrocyte membrane protein band 4.1)
- FADS1 (fatty acid desaturase 1)
- FAM117A (family with sequence similarity 117 member A)
- FCHO1 (FCH and mu domain containing endocytic adaptor 1)
- FDFT1 (farnesyl-diphosphate farnesyltransferase 1)
- FXR2 (FMR1 autosomal homolog 2)
- FZD2 (frizzled class receptor 2)
- GCNT2 (glucosaminyl (N-acetyl) transferase 2 (I blood group))
- GNA12 (G protein subunit alpha 12)
- HNRNPDL (heterogeneous nuclear ribonucleoprotein D like)
- IER5 (immediate early response 5)
- KCNAB2 (potassium voltage-gated channel subfamily A regulatory beta subunit 2)
- KCNB1 (potassium voltage-gated channel subfamily B member 1)
- KLHL25 (kelch like family member 25)
- LBR (lamin B receptor)
- LINS1 (lines homolog 1)
- LIPA (lipase A, lysosomal acid type)
- LYPLA1 (lysophospholipase 1)
- MAT2B (methionine adenosyltransferase 2 non-catalytic beta subunit)
- MBNL1 (muscleblind like splicing regulator 1)
- MKNK2 (MAPK interacting serine/threonine kinase 2)
- MKRN1 (makorin ring finger protein 1)
- MLEC (malectin)
- MPHOSPH9 (M-phase phosphoprotein 9)
- MRTFA (myocardin related transcription factor A)
- NCEH1 (neutral cholesterol ester hydrolase 1)
- NEK7 (NIMA related kinase 7)
- NUCB2 (nucleobindin 2)
- OSBPL9 (oxysterol binding protein like 9)
- OTULINL (OTU deubiquitinase with linear linkage specificity like)
- PAK4 (p21 (RAC1) activated kinase 4)
- PASK (PAS domain containing serine/threonine kinase)
- PCNA (proliferating cell nuclear antigen)
- PDIA4 (protein disulfide isomerase family A member 4)
- PEX16 (peroxisomal biogenesis factor 16)
- PRDM11 (PR/SET domain 11)
- RGS3 (regulator of G protein signaling 3)
- RHOF (ras homolog family member F, filopodia associated)
- RHOQ (ras homolog family member Q)
- SEC22C (SEC22 homolog C, vesicle trafficking protein)
- SLC27A1 (solute carrier family 27 member 1)
- SOD2 (superoxide dismutase 2)
- SRRM1 (serine and arginine repetitive matrix 1)
- SSBP3 (single stranded DNA binding protein 3)
- TBC1D31 (TBC1 domain family member 31)
- TMEM14C (transmembrane protein 14C)
- TMEM245 (transmembrane protein 245)
- TXNIP (thioredoxin interacting protein)
- TXNRD1 (thioredoxin reductase 1)
- UBP1 (upstream binding protein 1)
- UHRF1 (ubiquitin like with PHD and ring finger domains 1)
- UVRAG (UV radiation resistance associated)
- VCP (valosin containing protein)
- VIPR1 (vasoactive intestinal peptide receptor 1)
- ZNF608 (zinc finger protein 608)

Transcription factor: NFYB (nuclear transcription factor Y subunit beta)
